Organism: Homo sapiens
Source: Enrichr library Rummagene kinases
Set type: gene sets mined from supplementary tables of open-access papers
Resource: https://rummagene.com/

Genes (15):
- ABHD2 (abhydrolase domain containing 2, acylglycerol lipase)
- CSNK1G1 (casein kinase 1 gamma 1)
- EEA1 (early endosome antigen 1)
- ELK3 (ETS transcription factor ELK3)
- HPRT1 (hypoxanthine phosphoribosyltransferase 1)
- MAPK1 (mitogen-activated protein kinase 1)
- MPDZ (multiple PDZ domain crumbs cell polarity complex component)
- MYLIP (myosin regulatory light chain interacting protein)
- PKN2 (protein kinase N2)
- POLR3G (RNA polymerase III subunit G)
- PTPRD (protein tyrosine phosphatase receptor type D)
- RPLP0 (ribosomal protein lateral stalk subunit P0)
- RPLP0P6 (ribosomal protein lateral stalk subunit P0 pseudogene 6)
- SLC9A2 (solute carrier family 9 member A2)
- TCF4 (transcription factor 4)

Set: PMC3369932-pgen.1002751.s021.pdf-0-BMPR2 BMPR2
Study: PMC3369932
